# brush border

Organism: Xenopus laevis
Source: Gene Ontology annotations
Aspect: cellular component
Evidence codes: IEA electronic annotation

The dense covering of microvilli on the apical surface of an epithelial cell in tissues such as the intestine, kidney, and choroid plexus; the microvilli aid absorption by increasing the surface area of the cell.

Genes annotated directly (1):
- ush1c.S (USH1 protein network component harmonin S homeolog): located in, IEA

Further genes annotated to more specific terms (3):
slc20a2.L, slc60a2.S, cybrd1.L

Identifier: GO:0005903
Parent terms: is a cluster of actin-based cell projections; part of apical part of cell
Child terms with annotated genes: brush border membrane (3)
